# NR2F1 (nuclear receptor subfamily 2 group F member 1) (part 2 of 2)

Organism: Homo sapiens
Source: UniBind robust binding sites
Method: ChIP-seq peaks with a well-placed motif match, within 1000 bases of a transcription start site; from most of the collection's experiments

Genes with a site, most supported first, continued:
MRPL34, DDA1, ENSG00000269145, MPV17L2, PDE4C, IQCN, MIR3188, PGPEP1, GDF15, LRRC25, ELL, TM6SF2, ENSG00000267629, GATAD2A, ZNF101, ZNF14, ZNF714, ZNF431, ZNF708, ZNF724, AC092329.4, LINC00662, LINC02987, PLEKHF1, SLC7A9,
AC008738.6, LSM14A, AC010504.1, GRAMD1A, ENSG00000269303, HPN, LGI4, ENSG00000221857, FXYD1, FAM187B2P, HAMP, AD000090.1, IGFLR1, LIN37, NFKBID, SDHAF1, ZNF529, ZNF529-AS1, ZNF527, ZNF781, ZNF607, ENSG00000267552, C19orf33, YIF1B, MAP4K1-AS1,
AC104534.1, ECH1, SARS2, PAK4, MIR4530, SUPT5H, EID2, FBL, MAP3K10, MIR641, ITPKC, COQ8B, SNRPA, ACTMAP, AC011462.2, DEDD2, ZNF526, GSK3A, ENSG00000279539, ERF, ENSG00000268643, MEGF8, CEACAM1, ETHE1, ZNF576,
IRGQ, SRRM5, CADM4, ENSG00000267173, ZNF285, CEACAM20, IGSF23, CEACAM16-AS1, ENSG00000288773, ENSG00000236807, LOC124900431, BCAM, TOMM40, ENSG00000267282, APOC2, NKPD1, ERCC1, EML2, ENSG00000279407, DMPK, MYPOP, NANOS2, CCDC61, PRKD2, TMEM160,
CCDC9, AC008532.1, TPRX2, ZNF114, SYNGR4, TMEM143, KDELR1, LMTK3, DBP, SEC1P, MAMSTR, RNU6-317P, LOC105372432, RN7SL708P, DKKL1, SLC17A7, COX6CP7, PRMT1, PNKP, ENSG00000287001, POLD1, ASPDH, C19orf48P, ETFB, AC008750.5,
LIM2, ENSG00000269580, ZNF808, LOC137778871, ZNF600, ZNF415, ENSG00000270347, ENSG00000238150, MYADM, ENSG00000228323, ENSG00000224579, RDH13, PTPRH, KMT5C, AC020922.4, UBE2S, NAT14, SBK3, U2AF2, ZNF787, ENSG00000279794, ZNF805, ZNF550, ZNF551, ENSG00000269026,
ZNF552, A1BG, ZNF584, ENSG00000232098, SLC27A5, UBE2M, ENSG00000267858, SH3YL1, TMEM18, TMEM18-DT, AC108488.1, COLEC11, ENSG00000289136, GRASLND, U91324.1, ENSG00000236008, LOC105373411, ID2, ID2-AS1, ENSG00000242136, AC093904.1, ENSG00000243491, ENSG00000289033, KLF11, HPCAL1,
ENSG00000230952, LOC100506405, LPIN1, AC023137.1, APOB, AC012506.2, SF3B6, FAM228B, DNAJC27, DNAJC27-AS1, DNMT3A, DTNB, ENSG00000187536, ASXL2, KIF3C, SELENOI, ADGRF3, AGBL5, AGBL5-AS1, EMILIN1, ZNF513, BABAM2, RBKS, PPP1CB, LOC100505774,
NLRC4, NDUFAF7, CEBPZ, RMDN2, DHX57, MORN2, SOS1, KCNG3, C1GALT1C1L, DYNC2LI1, LRPPRC, ENSG00000288707, PPM1B, ENSG00000273106, ENSG00000285542, EPAS1, AC073283.1, MSH6, CIMIP6, ENSG00000237887, RTN4, VRK2, AC068193.1, SANBR, B3GNT2,
UGP2, ENSG00000289943, VPS54, LINC02245, AC012370.1, RN7SL635P, ANTXR1, AAK1, ENSG00000275381, SNRNP27, TIMCC, AC022201.2, LINC01143, NAGK, AC007881.3, SFXN5, ENSG00000204872, TET3, AC073046.1, MTHFD2, AC073263.2, ENSG00000234521, MRPL53, TLX2, DQX1,
LOXL3, TACR1-AS1, VAMP8, POLR1A, PTCD3, RMND5A, RNF103-CHMP3, RNU2-63P, LOC105374852, ENSG00000288734, EIF2AK3, EIF2AK3-DT, ZNF892, ENSG00000289370, FAHD2A, TMEM127, SNRNP200, LOC105373496, MGAT4A, NPAS2, TSLIG2, ENSG00000272994, AC108058.1, AC009505.1, SULT1C2,
GCC2, NPHP1, BUB1, LOC105373554, AC017002.6, TMEM87B, AC093675.1, RGPD8, ENSG00000237753, CFAP221, RALB, LINC01101, CLASP1, NIFK-AS1, MAP3K2, MAP3K2-DT, SFT2D3, POLR2D, HS6ST1, PTPN18, FAM168B, PLEKHB2, AC097532.2, AC097532.3, HNMT,
ORC4, MBD5, LOC105373682, RIF1, FMNL2, RPRM, ACVR1, PKP4, CCDC148, WDSUB1, TANK, ENSG00000224467, FIGN, CSRNP3, FASTKD1, SP5, LINC01124, DCAF17, METTL8, OLA1, RNU6-1290P, ATF2, MIR933, AC096649.1, ATP5MC3,
RBM45, PRKRA, PJVK, PLEKHA3, MIR4437, ENSG00000289389, TFPI, ASNSD1, ASDURF, ENSG00000286165, CAVIN2, ENSG00000233766, ENSG00000226242, HSPE1, HSPD1, HSPE1-MOB4, BZW1, BZW1-AS1, NDUFB3, HYCC2, ALS2, ABI2, SNORD51, ENSG00000277502, snoZ196,
FASTKD2, MDH1B, IDH1, SMARCAL1, ENSG00000235042, DIRC3, MIR6809, PNKD, USP37, CNOT9, PTPRN, SLC4A3, LOC124908064, ACSL3, SCYGR3, SLC19A3, CCL20, TRIP12, FBXO36, AC009407.1, PSMD1, NUCLEOLIN, ENSG00000289018, COPS7B, ENSG00000275157,
DGKD, COPS8, COPS8-DT, RAB17, RAB17-DT, LRRFIP1, UBE2F, UBE2F-SCLY, SCLY, KLHL30, AC012485.2, LINC02991, MIR149, GPR35, UICLM, TANAR, HDLBP, SEPTIN2, STK25, ENSG00000289555, DTYMK, ING5, PDCD1, NRSN2, NRSN2-AS1,
RBCK1, RAD21L1, SDCBP2, SDCBP2-AS1, FKBP1A, ENSG00000274322, MIR6869, SIRPG-AS1, SIRPA, AL117335.1, ZNF343, ENSG00000256566, MRPS26, OXT, UBOX5-AS1, LZTS3, SLC4A11, AL109976.1, PANK2, ENSG00000229539, SMOX, ENSG00000225640, CRLS1, SNAP25, SNAP25-AS1,
ESF1, NDUFAF5, RIN2, AL121761.1, CFAP61, CRNKL1, LOC284788, LOC105372564, NXT1, CST5, PYGB, ABHD12, GINS1, NANP, ZNF337-AS1, ZNF337, ENSG00000226465, HM13-AS1, TTLL9, ASXL1, AL133343.1, NOL4L, MAPRE1, BPIFB2, BPIFB1,
CHMP4B, ZNF341-AS1, CDC42P1, ENSG00000231034, ACSS2, EDEM2, MMP24OS, ENSG00000235214, CPNE1, RBM12, ENSG00000232406, TGIF2, TGIF2-RAB5IF, NDRG3, SRC, CTNNBL1, TTI1, RPRD1B, LBP, SNHG11, DHX35, ENSG00000261431, AL023803.3, PLCG1, PLCG1-AS1,
PKIG, ENSG00000283142, LOC101929863, SDC4, ZSWIM1, CTSA, NEURL2, PLTP, SLC35H1, LOC124904917, AL357558.3, LINC01523, LINC00494, KCNB1, SLC9A8, KRT18P4, ZFP64, ENSG00000197670, BCAS1, RTF2, RAE1, PCK1, PRELID3B, MIR3195, LSM14B,
ENSG00000289236, PSMA7, HRH3, CABLES2, ENSG00000275437, AL357033.3, LINC00659, OGFR, OGFR-AS1, ENSG00000225978, HAR1B, ENSG00000274915, BIRC7, ARFRP1, ZGPAT, ENSG00000273154, UCKL1, ZNF512B, SAMD10, C20orf204, LOC102724023, AJ009632.2, CXADR, BTG3, LINC00189,
LOC124900469, MRAP-AS1, PAXBP1, IFNAR2, IFNAR2-IL10RB, IFNAR1, ENSG00000289238, TMEM50B, DONSON, LOC124905013, MORC3, AP000692.2, CLDN14, TTC3, PIGP, ENSG00000289445, MX1, LINC00112, LINC00479, TFF1, CSTB, AGPAT3, ENSG00000288593, TRAPPC10, GATD3,
AP001056.1, DNMT3L, ITGB2, ENSG00000288842, COL18A1-AS2, ENSG00000288885, DIP2A, ENSG00000289421, BCL2L13, LINC00528, PEX26, AC016027.1, ENSG00000288683, SLC25A1, COMT, TRMT2A, RANBP1, LINC00896, SERPIND1, CRKL, LINC01637, AIFM3, LZTR1, AC002470.1, ENSG00000284630,
PPIL2, IGLVI-42, ENSG00000253889, BCR, BCRP8, ENSG00000234928, GUSBP11, ENSG00000290440, CHCHD10, SLC2A11, AP000350.5, ENSG00000225098, GUCD1, LRRC75B, LOC124905092, KIAA1671, HPS4, SRRD, TPST2, XBP1, Z93930.3, Z93930.2, ZNRF3-AS1, RHBDD3, EWSR1,
AP1B1, ENSG00000290778, NIPSNAP1, ZMAT5, UQCR10, AC004882.3, ASCC2, MTMR3, LIF, LIF-AS2, AC004832.4, MTFP1, SEC14L4, SEC14L6, ENSG00000225774, GAL3ST1, OSBP2, SMTN, RNU6-1128P, TOM1, AL008635.1, AL049748.1, APOL1, MYH9, ENSG00000237668,
MPST, BAIAP2L2, ENSG00000228620, ENSG00000286144, JOSD1, SUN2, DNAL4, NPTXR, CBX7, RPL3, SNORD43, TNRC6B, ENSG00000261202, MCHR1, RANGAP1, CYP2D6, LOC101927344, CYB5R3, PACSIN2, LINC01639, SAMM50, AL008718.2, FBLN1, TTC38, TBC1D22A,
TRCR1, TAFA5, BX539320.1, PIM3, MIR6821, MOV10L1, MAPK11, SCO2, TYMP, SYCE3, CHKB, CHKB-DT, ARSA, ENSG00000289244, RPL23AP82, LOC124906209, EDEM1, AC026202.3, LMCD1, ENSG00000227110, SSUH2, JAGN1, EMC3, ENSG00000291224, ATG7,
HDAC11, HDAC11-AS1, CHCHD4, TMEM43, CCDC174, NR2C2, FGD5-AS1, CMC1, KLHL25P1, DYNC1LI1, LRRFIP2, ENSG00000290046, GOLGA4, GOLGA4-AS1, ACAA1, CSRNP1, AC092053.2, EIF1B, ENTPD3-AS1, ZNF619, AC099541.1, SS18L2, SEC22C, ENSG00000289558, HIGD1A,
ENSG00000280571, CRIPTO, CCDC12, KIF9, KLHL18, CDC25A, CCDC51, TMA7, UCN2, ENSG00000228350, SLC25A20, ARIH2, ARIH2OS, QARS1, CCDC71, CIMIP7, RHOA, TCTA, ENSG00000290318, AMT, ENSG00000259970, RNF123, MST1, GNAI2, IFRD2,
HYAL1, HYAL2, TMEM115, AC096920.1, RBM15B, TEX264, LOC124906237, PARP3, RRP9, PCBP4, ABHD14B, ENSG00000272762, RPL29, ALAS1, TWF2-DT, TWF2, WDR82, GLYCTK, PHF7, BAP1, SEMA3G, UQCC5, SPCS1, ITIH3, RFT1,
ARHGEF3, AC097358.2, DENND6A, DENND6A-DT, ABHD6, ACOX2, AC114401.1, SUCLG2, SUCLG2-DT, FOXP1, MTCO3P47, CGGBP1, C3orf38, TOMM70, LNP1, CBLB, ENSG00000288848, BBX, PHLDB2, AC117509.1, GTPBP8, AC074044.1, ATP6V1A, NAA50, ZBTB20,
AC026341.1, ENSG00000288896, B4GALT4, MIX23, SLC49A4, MYLK, UMPS, ENSG00000288713, ZNF148, ENSG00000289324, UROC1, ENSG00000280053, MCM2, TPRA1, RPN1, RAB7A, CNBP, LOC105374101, PIK3R4, RNU6-678P, TF, ENSG00000243832, SLC35G2, MRPS22, NMNAT3,
SLC25A36, TPT1P3, ATR, PLOD2, TSC22D2, GPR171, AADACP1, ENSG00000230457, LINC00881, ENSG00000289409, RSRC1, ENSG00000243044, GPR160, PHC3, KLHL24, ABCC5, AC131235.3, MIR1224, DGKG, HRG, ENSG00000197099, ENSG00000226652, EIF4A2, AC112907.3, LINC02043,
AC092941.2, ENSG00000229155, LINC02026, LINC02028, LOC102724877, ENSG00000289385, CPN2, ENSG00000231770, PPP1R2, AC069213.1, SDHAP1, ZDHHC19, PCYT1A, MELTF, ENSG00000226435, ENSG00000291192, ATP5ME, MYL5, SLC49A3, PCGF3, ENSG00000289983, TMEM175, GAK, SLC26A1, SPON2,
MAEA, NSD2, ENSG00000249673, HGFAC, DOK7, FAM86EP, ENSG00000253917, MRFAP1L2, LINC02482, MIR4274, MIR95, ACOX3, TRMT44, FGFBP2, QDPR, CLRN2, FAM114A1, MIR574, KLHL5, RNU7-11P, SMIM14, SMIM14-DT, N4BP2, ENSG00000205794, TMEM33,
ENSG00000249771, NFXL1, DCUN1D4, SNORA26, AC110792.2, TMEM165, SRD5A3-AS1, AASDH, ENSG00000269921, POLR2B, LOC105377261, LOC100422188, ENSG00000248547, UGT2A3, LOC642474, UGT2B11-AS1, ENSG00000249763, ENSG00000215110, GRSF1, MOB1B, MOB1B-AS1, COX18, SEPTIN11, ENSG00000289586, SEC31A,
THAP9, THAP9-AS1, RNU6-615P, WDFY3, WDFY3-AS2, AFF1, C4orf36, RPL31P24, FAM13A, MTTP, DNAJB14, UBE2D3, ENSG00000246560, SLC9B2, CXXC4, AC004069.1, CYP2U1-AS1, HADH, RPL34, RPL34-DT, ETNPPL, MCUB, FAM241A, AP1AR, ENSG00000260526,
ANK2, MAD2L1, ENSG00000250938, EXOSC9, BLTP1, MFSD8, ABHD18, MGST2, SCOC, TBC1D9-AS1, TBC1D9, ENSG00000273472, USP38, USP38-DT, GAB1, SMARCA5, ENSG00000245112, GUSBP5, RPS3A, SH3D19, ARFIP1, TIGD4, TLR2P1, FGG, CTSO,
PDGFC, ENSG00000250622, ETFDH, C4orf46, MSMO1, ENSG00000198948, AADAT, AC019193.2, WWC2, WWC2-AS2, ENSG00000254233, ACSL1, CYP4V2, FLJ38576, F11, AC116351.2, TERT, MRPL36, NDUFS6, ICE1, ICE1-DT, MTRR, FASTKD3, OTULIN, OTULIN-DT,
PURPL, GOLPH3, ENSG00000272086, NPR3, TARS1, ENSG00000249572, NUP155, LIFR, LIFR-AS1, AC008964.1, SELENOP, ENSG00000177738, ENSG00000251131, ENSG00000188850, MRPS30, MRPS30-DT, LOC101928505, ELOVL7, DIMT1, TRIM23, GTF2H2C, MCCC2, FCHO2, ENSG00000272081, ARHGEF28,
FAM169A, ENSG00000289639, ARSB, RNY3P1, JMY, ENSG00000251675, ZFYVE16, ENSG00000289317, ATG10, RASA1, TMEM161B, TMEM161B-DT, ADGRV1, NR2F1, RFESD, AC008592.2, CAST, PJA2, SRP19, MCC, DMXL1, ENSG00000249494, HSD17B4, LOX, SNX24,
C5orf63, ENSG00000279446, HINT1, ACSL6, SLC22A4, ENSG00000197536, ENSG00000283782, ENSG00000250244, TCF7, AC109454.2, LINC01843, SEC24A, SAR1B, MACROH2A1, AC026691.1, NPY6R, EGR1, ENSG00000289267, ETF1, ENSG00000289155, CTNNA1, AC008667.1, CYSTM1, EIF4EBP3, TMCO6,
IK, NDUFA2, MIR3655, SPRY4, LARS1, SPINK9, MIR145, CSNK1A1, RPS14, ENSG00000254333, ENSG00000253852, G3BP1, ATOX1, FAXDC2, MAT2B, ENSG00000270243, BNIP1, ENSG00000253172, ENSG00000253959, ENSG00000253428, LINC01485, ENSG00000289085, SFXN1, SIMC1, ENSG00000280139,
DDX41, FAM193B, ENSG00000272459, ZFP2, HNRNPH1, MGAT4B, MAPK9, MAPK9-DT, LINC01962, ENSG00000250222, DUSP22, ENSG00000287265, ENSG00000289842, GMDS, GMDS-DT, ENSG00000230438, SERPINB9, SERPINB6, NQO2, NQO2-AS1, TUBB2A, PRP4K, AL138831.1, ECI2, ECI2-DT,
AL136309.4, NEDD9, AL008729.2, NOL7, ENSG00000261071, RANBP9, MCUR1-AS1, ENSG00000285639, ENSG00000289863, NHLRC1, E2F3, ENSG00000289368, MRS2, C6orf62, LINC02828, GMNN, ARMH2, ENSG00000282804, TRIM38, ENSG00000234816, H2BC3, BTN2A3P, ENSG00000290055, ENSG00000225173, TRIM27,
ENSG00000229281, ENSG00000227262, HLA-K, HLA-A, POLR1H, POLR1HASP, ENSG00000278773, TRIM40, HLA-E, PRR3, GNL1, ABCF1, ENSG00000290047, ATAT1, C6orf136, FLOT1, ENSG00000272273, HCG27, AL662844.4, HCP5, ENSG00000233902, DDX39B, DDX39B-AS1, APOM, ABHD16A,
VWA7, VARS1, CFB, SKIC2, NELFE, PSMB8-AS1, PSMB8, PSMB9, BRD2, HSD17B8, TAPBP, CUTA, SYNGAP1, BAK1, SMIM29, SMIM29-AS1, NUDT3, FKBP5, SRPK1, MAPK13, CDKN1A, DINOL, PIM1, RNF8, KIF6,
DAAM2-AS1, LINC01276, FRS3, PRICKLE4, USP49, CCND3, CIMIP3, GUCA1ANB-GUCA1A, KLHDC3, MEA1, MRPL2, KLC4, DNPH1, TTBK1, ENSG00000220614, TJAP1, GTPBP2, MRPS18A, SCIRT, TMEM63B, SLC29A1, HSP90AB1, SLC35B2, ENSG00000289276, LOC730101,
TMEM14A, GSTA4, RN7SK, GCLC, BAG2, ENSG00000226803, SDHAF4, COX7A2, HMGN3, HMGN3-AS1, IBTK, NT5E, SNX14, RNGTT, ENSG00000280277, ENSG00000289931, ANKRD6, ENSG00000237027, MANEA, MANEA-DT, USP45, PREP, ENSG00000286084, ATG5, AFG1L,
LOC105377940, REV3L, TRAF3IP2-AS1, ENSG00000236347, FRK, ZUP1, DCBLD1, FAM184A, HDDC2, NCOA7, TRMT11, AKAP7, ENSG00000289262, HBS1L, LOC124901405, PERP, ARFGEF3, ABRACL, ENSG00000237494, PHACTR2, EPM2A, AL023806.1, FBXO30, EPM2A-DT, SHPRH,
ENSG00000236591, KATNA1, FBXO5, AL080276.2, MTRF1L, TMEM181, AL627422.2, WTAP, ACAT2, SOD2-OT1, SOD2, MRPL18, TCP1, LOC112267977, SLC22A3, LOC112267969, ENSG00000280057, UNC93A, LINC01558, FRMD1, PHF10, AL354892.1, AL354892.2, LINC00574, LOC101929614,
FAM120B, LOC105375118, PRKAR1B-AS1, AC073957.1, MICALL2, ENSG00000225981, TTYH3, AC072054.1, TNRC18, ENSG00000290091, LINC02983, ENSG00000273084, RN7SL556P, AIMP2, PMS2, RNU6-218P, DAGLB, ZDHHC4, ZNF12, ENSG00000290835, C1GALT1, MIOS, ENSG00000272894, PHF14, ANKMY2,
BZW2, LINC02889, TOMM7, ENSG00000286703, RPS2P32, GSDME, CYCS, ENSG00000288962, HOXA5, HIBADH, FKBP14, AC005154.4, KBTBD2, AC008080.2, NPSR1-AS1, ANLN, ELMO1, EPDR1, TRGV7, POU6F2-AS1, CDK13, ENSG00000259826, STK17A, COA1, LINC00957,
ENSG00000285596, ENSG00000290758, RPL32P18, NPC1L1, AC013436.1, FASTKD4, HUS1, UPP1, DDC, VOPP1, ENSG00000273720, MRPS17, LOC441239, GUSB, CRCP, LINC00174, LINC03011, KCTD7, ENSG00000284461, LOC100996437, ENSG00000289177, GTF2IRD1P1, TMEM248, ENSG00000291153, PMS2P4,
POM121, PMS2P7, STAG3L3, NSUN5, BAZ1B, BCL7B, METTL27, GTF2IRD1, HIP1, CCL26, TMEM120A, ENSG00000289059, CCDC146, ENSG00000214439, ENSG00000291121, ENSG00000237620, RSBN1L, APTR, SRI, LINC02932, CDK6-AS1, CASD1, PON3, ENSG00000290101, PDK4,
ENSG00000231170, DYNC1I1, RNU6-532P, SEM1, BHLHA15, TECPR1, BRI3, KPNA7, ZKSCAN1, AC073842.1, TRAPPC14, PMS2P1, ENSG00000272752, ENSG00000290682, NYAP1, AC092849.3, FBXO24, PCOLCE, TFR2, POP7, EPO, EPHB4, RN7SKP54, TRIM56, SERPINE1,
VGF, MOGAT3, ENSG00000232445, MYL10, FAM185A, AC105052.5, NAPEPLD, SRPK2, SYPL1, BCAP29, AC004839.2, CBLL1, CBLL1-AS1, MDFIC, MET, ENSG00000213050, AASS, ENSG00000234418, NDUFA5, ENSG00000242588, CALU, TNPO3, TPI1P2, AC084864.1, CEP41,
EXOC4, AC083870.1, CYREN, AC083862.2, STRA8, ZC3HAV1, MRPS33, TMEM139, ZYX, MIR6892, OR2F1, ZNF862, ACTR3C, LRRC61, ENSG00000188707, RARRES2, ZNF775, ABCB8, AC010973.1, CDK5, SLC4A2, ENSG00000278998, CNPY1, AC008060.2, NOM1,
ENSG00000233038, ENSG00000288985, PRAG1, MFHAS1, CTSB, TRMT9B, DLC1, AC011586.1, MICU3, ENSG00000289225, SLC7A2, CSGALNACT1, INTS10, NPM2, DMTN, BMP1, SLC39A14, SORBS3, TNFRSF10A, TNFRSF10A-DT, SLC25A37, KCTD9, CDCA2, BNIP3L, EPHX2,
MIR3622B, PBK, INTS9, HMBOX1, UBXN8, ADGRA2, RAB11FIP1, STAR, BAG4, LSM1, PLEKHA2, THAP1, ENSG00000286837, RNF170, HOOK3, MIR4469, AC064807.2, OPRK1, TGS1, TMEM68, BPNT2, ASPH, MIR4470, ENSG00000285971, YTHDF3,
ENSG00000270673, DNAJC5B, RRS1, RRS1-DT, ENSG00000285655, SGK3, NCOA2, ENSG00000261618, HEY1, LINC01607, MRPS28, ZBTB10, AC009812.1, RBIS, CA2, ENSG00000253549, WWP1, WWP1-AS1, RMDN1, CIBAR1, CIBAR1-DT, CFAP418, CFAP418-AS1, NIPAL2, OSR2,
COX6C, AC105328.1, ENSG00000253666, AP000424.2, YWHAZ, ENSG00000253320, AC025370.1, OXR1, ENSG00000253582, SYBU, ENSG00000248050, LOC644335, TAF2, AP005717.2, AC016405.2, DERL1, TBC1D31, AC068228.3, C8orf76, ZHX1, RNF139, RNF139-DT, NDUFB9, TATDN1, ZNF572,
ENSG00000253111, PCAT2, CYRIB, EFR3A, ZFAT, AC083843.2, ENSG00000289405, DENND3, DENND3-AS1, PTP4A3, ASTILCS, THEM6, LNCOC1, AC108002.1, ENSG00000291308, MINCR, ZNF696, ENSG00000272172, TOP1MT, GSDMD, ZNF623, SACK1H, MIR4664, IQANK1, PLEC,
EXOSC4, AC109322.1, ENSG00000290230, CYC1, SHARPIN, MAF1, SLC33A2, AK3, PLGRKT, ERMP1, UHRF2, AL354707.1, TTC39B, IFNA2, NFX1, UBE2R2, SNORD121B, MYORG, SPMIP6, DNAJB5, DNAJB5-DT, SPATA31G1, UNC13B, RUSC2, TLN1,
GBA2, RGP1, GRHPR, ENSG00000176007, ENSG00000243085, FRG1HP, ENSG00000229814, ABHD17B, C9orf85, ZFAND5, ENSG00000288865, CARNMT1, NMRK1, OSTF1, QNG1, AL353743.2, KIF27P2, AL161447.2, ISCA1, ENSG00000287750, SPIN1, LOC124902204, SHC3, PRSS47P, ENSG00000290645,
YRDCP1, AL133477.2, CDC14B, MIR1302-8, KRT18P13, ANP32B, AL359710.1, NR4A3, NIPSNAP3B, FKTN, FKTN-AS1, TXN, HSDL2, RGS3, ENSG00000227482, AMBP, TEX48, TNFSF15, ASTN2-AS1, CDK5RAP2, GSN, KRT18P67, CRB2, NEK6, GAPVD1,
TTC16, PTRH1, ST6GALNAC6, ST6GALNAC4, AL360268.2, DNM1, SWI5, GOLGA2, ODF2, SET, ENSG00000234705, ENDOG, SH3GLB2, ENSG00000224307, LINC01503, NTMT1, ENSG00000288924, GPR107, ENSG00000289226, ASS1, FUBP3, SETX, CFAP77, SURF4, STKLD1,
REXO4, SLC2A6, MRPS2, PIERCE1, ENSG00000238058, NACC2, GPSM1, SNAPC4, MIR4673, DIPK1B, PHPT1, ENSG00000288873, MAMDC4, TRAF2, MIR4479, FBXW5, C8G, ENSG00000198454, TPRN, RNF208, SLC34A3, TUBB4B, STPG3, ENTPD8, MRPL41,
EHMT1, ARRDC1-AS1, ENSG00000255585, ENSG00000228572, SLC25A6, ENSG00000169084, ZBED1, ARSF, ENSG00000289959, VEGFD, SCML1, SCML2, AL807740.1, DMD, TSPAN7, BCOR, MAOB, FUNDC1, KDM6A, RGN, CDK16, WDR13, WAS, SLC35A2, OTUD5,
ENSG00000288908, CCDC120, PRICKLE3, PHF8, RHOG2P, MIR325HG, TSPAN6, ZMAT1, SLC25A53, TBC1D8B, DNAAF6, NUP62CL, IL13RA1, SOWAHD, THOC2, XIAP, RAP2C, PABIR3, LOC105373347, DUSP9, ABCD1, PLXNB3, RPL10, FAM3A, IKBKG,
KDM5D, KDM5D-DT
